GO term: negative regulation of steroid biosynthetic process
Species: Mus musculus
Database: Gene Ontology annotations
Description: Any process that decreases the frequency, rate or extent of the chemical reactions and pathways resulting in the formation of steroids, compounds with a 1,2,cyclopentanoperhydrophenanthrene nucleus.
Identifier: GO:0010894
Parent terms: is a negative regulation of steroid metabolic process; is a regulation of steroid biosynthetic process; is a negative regulation of lipid biosynthetic process
Regulates: negatively regulates steroid biosynthetic process
Child terms with annotated genes: negative regulation of vitamin D biosynthetic process (4); negative regulation of bile acid biosynthetic process (3); negative regulation of steroid hormone biosynthetic process (6); negative regulation of sterol biosynthetic process (7); negative regulation of androgen biosynthetic process (1); negative regulation of testosterone biosynthetic process (4)
Aspect: biological process
Evidence codes: IEA electronic annotation; IGI genetic interaction; ISO sequence orthology; ISS sequence or structural similarity

Genes annotated directly (7):
- Bmp5 (bone morphogenetic protein 5): involved in, IEA; ISO
- Insig2 (insulin induced gene 2): acts upstream of or within, IGI with Insig1 PMID:16100574
- Insig1 (insulin induced gene 1): acts upstream of or within, IGI with Insig2 PMID:16100574
- Bmp2 (bone morphogenetic protein 2): involved in, IEA; ISO
- Wnt4 (WNT family member 4): involved in, ISS; IEA; ISO
- Nr0b1 (nuclear receptor subfamily 0, group B, member 1): acts upstream of, ISO
- Hrh1 (histamine receptor H1): involved in, ISO

Further genes annotated to more specific terms (20):
- Apoe (apolipoprotein E)
- Atp1a1 (ATPase, Na+/K+ transporting, alpha 1 polypeptide)
- Chlsn (cholesin)
- Dkk3 (dickkopf WNT signaling pathway inhibitor 3)
- Dkkl1 (dickkopf-like 1)
- Erlin1 (ER lipid raft associated 1)
- Erlin2 (ER lipid raft associated 2)
- Fancd2os (Fancd2 opposite strand)
- Fgf15 (fibroblast growth factor 15)
- Gfi1 (growth factor independent 1 transcription repressor)
- Ggcx (gamma-glutamyl carboxylase)
- Idi2 (isopentenyl-diphosphate delta isomerase 2)
- Malrd1 (MAM and LDL receptor class A domain containing 1)
- Marchf6 (membrane associated ring-CH-type finger 6)
- Nfkb1 (nuclear factor of kappa light polypeptide gene enhancer in B cells 1, p105)
- Pde8b (phosphodiesterase 8B)
- Prox1 (prospero homeobox 1)
- Rest (RE1-silencing transcription factor)
- Snai1 (snail family zinc finger 1)
- Snai2 (snail family zinc finger 2)
